# defense response to protozoan

Organism: Rattus norvegicus
Source: Gene Ontology annotations
Aspect: biological process
Evidence codes: IBA biological aspect of ancestor; IEA electronic annotation; ISO sequence orthology; ISS sequence or structural similarity

Reactions triggered in response to the presence of a protozoan that act to protect the cell or organism.

Genes annotated directly (8):
- Batf (basic leucine zipper ATF-like transcription factor): involved in, ISS; IEA; ISO
- Gbp1 (guanylate binding protein 1): acts upstream of or within, ISO | involved in, ISO
- Gbp2 (guanylate binding protein 2): acts upstream of or within, ISO | involved in, IBA
- Gbp4 (guanylate binding protein 4): acts upstream of or within, ISO | involved in, IBA
- Gbp6-ps3 (guanylate binding protein 6, pseudogene 3): involved in, IBA
- Gbp7 (guanylate binding protein 7): acts upstream of or within, ISO | involved in, IBA; ISO
- Irf8 (interferon regulatory factor 8): acts upstream of or within, ISO | involved in, IEA
- Irf9 (interferon regulatory factor 9): involved in, IEA

Genes annotated directly: involved in, IEA; ISO (4):
- Pf4 (platelet factor 4)
- Irf4 (interferon regulatory factor 4)
- Ccdc88b (coiled-coil and HOOK domain protein 88B)
- Nkg7 (natural killer cell granule protein 7)

Genes annotated directly: acts upstream of or within, ISO (17):
- AABR07028902.1
- Bcl3 (BCL3, transcription coactivator)
- Bpgm (bisphosphoglycerate mutase)
- Cd37 (CD37 molecule)
- Cd40 (CD40 molecule)
- Hras (HRas proto-oncogene, GTPase)
- Ifng (interferon gamma)
- Il10 (interleukin 10)
- Il12a (interleukin 12A)
- Il12b (interleukin 12B)
- Il4 (interleukin 4)
- Il4r (interleukin 4 receptor)
- Il6 (interleukin 6)
- Lyst (lysosomal trafficking regulator)
- Nras (NRAS proto-oncogene, GTPase)
- Slc11a1 (solute carrier family 11 member 1)
- Tspan32 (tetraspanin 32)

Genes annotated directly: involved in, ISO (4):
Arg1 Batf2 Enpp1 Myd88

Identifier: GO:0042832
Synonyms: defence response to pathogenic protozoa; defence response to protozoa; defence response to protozoon; defense response to pathogenic protozoa; defense response to protozoa; defense response to protozoon
Parent terms: is a response to protozoan; is a defense response to other organism
